Gene list: regulation of cellular localization
Species: Homo sapiens
Database: Harmonizome dataset GO Biological Process Annotations 2023
Description: Any process that modulates the frequency, rate or extent of a process in which a cell, a substance, or a cellular entity is transported to, or maintained in a specific location within or in the membrane of a cell. (Gene Ontology, GO_0060341)
Link: http://amigo.geneontology.org/amigo/term/GO_0060341
Set type: biological process
Association: gene-biological process associations from curated gene annotations
Measurement: association by literature curation

Genes (73):
DVL1, SF3B4, PICALM, PARP1, RACK1, STX6, PARD6B, RFPL1, FKBP1A, RFPL4AL1, TRIM38, VIP, TRIM46, TMEM231, TRIM17, MAP2, ADCYAP1, TRIM6, REEP5, CSNK1E, MMD2, USP8, HSP90AA1, KDM1A, BORA,
CAMK1, HSP90AB1, TRIM67, TRIM5, WDPCP, TPR, RFPL2, TRIM58, RSL1D1, REEP6, RFPL4A, PPM1F, PARD6A, TRIM68, DVL3, TESK1, VPS4A, DZIP1L, DNAJB6, INS, MMD, TRIM22, PARD6G, RAB9A, OOEP,
WWC1, SUMO1, ITGB3, TRIM34, TRIM25, PLEKHM2, RFPL3, SLC26A4, STX10, AAK1, RABGAP1L, UFL1, KHDC3L, RAB14, KRT5, KIAA1614, GSN, MAPK8, CAMK2D, TRIM21, ATCAY, FBXW7, NKX3-1
